PFOCR Pathways 2023
Organism: Homo sapiens
Source: Enrichr
Each entry lists genes read from a pathway figure of a published paper.

CAD, NOA1, C9, LOX, PRL, COMT, FADS2 (PMC8067372 F8)
SOCS3, SMAD3, ACE2, SMAD2, MTOR, IGF1R (PMC7892446 F2)
SCUBE2, BOC, SMO, GPR161, SUFU (PMC8063837 F1)
CREB1, GSK3B, RHEB, TSC2, TSC1, PDK1, MDM2 (PMC7085392 F3)
PLP2, FGFR1, PTEN, IGF1, TSC2, PDK1 (PMC7137211 F1)
SRC, ZAP70, LCK, SYK, FYN (PMC3709248 F4)
CD86, CD40, APC, CD80, CD28, CTLA4 (PMC7382785 F4)
TGFB1, IL33, TSLP, IL25, TNF (PMC3405917 F1)
APC, C5AR1, C3AR1, C5AR2, FOXP3, C3 (PMC6361534 F3)
POMC, NPY, TRH, CRH, CCK, AGRP, NTS (PMC5864536 F1)
TGFB1, SMAD3, SMAD2, MMP7, SMAD4, LRP6, LRP5, SMAD7 (PMC6696851 F8)
DDB1, COP1, CUL1, RBX1-PS, RBX1, SKP1 (PMC7758031 F1)
ACLY, FABP5, CPT2, FAS, ENO1B, ENO1, FOXP3, C2 (PMC8050341 F1)
SRC, PIK3CA, PTEN, MMUT, MTOR, EGFR (PMC8023395 F2)
GAMT, CBS, PC, BHMT, PCX, GAA, MTHFR, PEMT (PMC7246552 F1)
TK1, GAB1, TK2, GRB2, IGL (PMC7246647 F1)
TGFB1, SMAD3, SMAD2, SMAD4, KEAP1 (PMC7754020 F8)
RHEB, PTEN, TSC2, TSC1, RICTOR, MTOR (PMC3724399 F1)
XBP1, BCL2, ATF6, EIF2A, ATF4 (PMC7821926 F1)
MMP13, WNT2B, WNT5A, CRABP2, LRP6, LRP5, SOX9, RUNX2 (PMC7073129 F1)
CCN2, MTOR, GAS6, GLI1, LPA, FRK (PMC7120155 F11)
ACE2, SARS1, HGF, IGF1, MSC, CFTR (PMC7799400 F1)
TGFB1, EGR1, SP1, E2F1, MAK (PMC7306092 F2)
MYD88, VWF, TLR9, TREX1, CLEC2D, DNASE1L3, TLR4 (PMC7565917 F4)
FAS, CRK, GOPC, GRB2, MTOR, CBL (PMC2649808 F5)
YAP1, WDR3, GATA4, CCN2, CCN1 (PMC7923337 F8)
SUN2, SUN1, RARG, LBR, FRK (PMC5499908 F1)
GPX4, G3BP1, ASPH, SLC3A2, SLC7A11, PRODH (PMC7352732 F2)
CXCL10, IL33, CXCL9, STAT1, STAT6 (PMC5811448 F9)
NPR1, KIT, RHEB, TSC2, MTOR (PMC7961479 F3)
TRHR, STAT3, TRH, GATA2, TSHB, JAK2 (PMC7671546 F8)
TRADD, NOXO1, FADD, RAC1, ROS1, SIRT2, NOX1 (PMC4019409 F2)
MYD88, MAL, TRAF6, IRF3, IL17RD, TLR4 (PMC7805053 F4)
TPH2, CBS, TH, MTHFR, TYR (PMC7688371 F1)
NSDHL, CYP51A1, LBR, HSD17B7, DHCR24, MSMO1, FDFT1, TM7SF2 (PMC6795080 F1)
TLR2, IL6, PTEN, ULK1, PDK1, MTOR, TLR4 (PMC7996097 F8)
AHCY, CBS, CTH, CHAT, MET, PEMT (PMC7653775 F7)
TGFB1, TLR2, MYD88, EPO, NLRP3, TNF, TLR4 (PMC6946788 F2)
MEF2D, SNAPIN, EGR3, SRF, RAC1, NGF (PMC6128733 F1)
IL21, APC, IL2RA, IL2RB, CD28, IL2 (PMC2932677 F1)
